UDP-galactosyltransferase activity
Macaca mulatta, Gene Ontology annotations

Catalysis of the transfer of a galactose group from UDP-galactose to an acceptor molecule.

Identifier: GO:0035250
Parent terms: is a UDP-glycosyltransferase activity; is a galactosyltransferase activity
Child terms with annotated genes: beta-N-acetylglucosaminylglycopeptide beta-1,4-galactosyltransferase activity (5); N-acylsphingosine galactosyltransferase activity (1); N-acetyllactosamine synthase activity (5); lactose synthase activity (2); UDP-galactose:glucosylceramide beta-1,4-galactosyltransferase activity (2); N-acetyl-beta-D-glucosaminide beta-(1,3)-galactosyltransferase activity (5); N-acetylgalactosaminide beta-1,3-galactosyltransferase activity (1); xylosylprotein 4-beta-galactosyltransferase activity (1); galactosylxylosylprotein 3-beta-galactosyltransferase activity (1); ganglioside galactosyltransferase activity (1); procollagen galactosyltransferase activity (3); lactosylceramide 4-alpha-galactosyltransferase activity (1); tRNA-queuosine(34) galactosyltransferase activity (1)
Aspect: molecular function
Evidence codes: IEA electronic annotation

Genes annotated directly: enables, IEA (4):
B3GALT6 B4GALT4 B4GALT7 B4GALT1

Further genes annotated to more specific terms (17):
- A4GALT (alpha 1,4-galactosyltransferase)
- B3GALNT1 (beta-1,3-N-acetylgalactosaminyltransferase 1)
- B3GALT1 (beta-1,3-galactosyltransferase 1)
- B3GALT2 (beta-1,3-galactosyltransferase 2)
- B3GALT4 (beta-1,3-galactosyltransferase 4)
- B3GALT5 (beta-1,3-galactosyltransferase 5)
- B4GALT2 (beta-1,4-galactosyltransferase 2)
- B4GALT3 (beta-1,4-galactosyltransferase 3)
- B4GALT5 (beta-1,4-galactosyltransferase 5)
- B4GALT6 (beta-1,4-galactosyltransferase 6)
- C1GALT1 (core 1 synthase, glycoprotein-N-acetylgalactosamine 3-beta-galactosyltransferase 1)
- COLGALT1 (collagen beta(1-O)galactosyltransferase 1)
- COLGALT2 (collagen beta(1-O)galactosyltransferase 2)
- LALBA (lactalbumin alpha)
- PLOD3 (procollagen-lysine,2-oxoglutarate 5-dioxygenase 3)
- QTGAL (queuosine-tRNA galactosyltransferase)
- UGT8 (UDP glycosyltransferase 8)
